Organism: Homo sapiens
Source: Enrichr library DisGeNET
Set type: genes associated with a disease
Resource: https://www.disgenet.org

Genes (113):
ABCB1, ABR, ALB, AMACR, APC, APRT, ASCL1, ASMT, ASPH, ATRX, BCOR, BDNF, BTRC, CAPS, CCK, CCND1, CD276, CD53, CD99, CDK2, CDK4, CDK6, CDK9, CDKN2A, CDKN2C,
CEACAM5, CHGA, CHGB, CLDN6, COL1A2, CTNNB1, CTSB, CUX1, DICER1, DNAJC15, E2F1, EGFR, ERG, EWSR1, FGFR4, FLI1, FLII, FLT3, FLT3LG, GCLC, HCLS1, HES1, HEY1, HRAS, IFNG,
IGF1, IGF1R, IL1B, IL2RB, INA, INSM1, KDR, KHSRP, KIT, LIF, MAP2, MBD4, MCF2, MDK, MED1, MELTF, MGMT, MRC1, MYC, MYCN, NDRG1, NEUROD2, NEUROG1, NF1, NGFR,
NOSIP, NOTCH2, NPY, NRG1, NTRK1, PAWR, PCNA, PCSK2, PDGFRA, PHF5A, PINX1, PMS2, PON1, PSIP1, PTCH1, PTGS2, REN, SERPINF1, SFRP1, SGSM3, SHH, SIGLEC7, SLC25A20, SMARCA5, SMARCB1,
SMO, SMS, SOX10, SPARC, SRC, STMN1, TBC1D9, TNFRSF1B, TP53, TPM3, UGCG, VIP, ZIC1

Gene set: Neuroectodermal Tumor, Primitive
